Organism: Homo sapiens
Source: Gene Ontology annotations
Aspect: molecular function
Evidence codes: IEA electronic annotation

Genes annotated directly (1):
- CYP11A1 (cytochrome P450 family 11 subfamily A member 1): enables, IEA

Further genes annotated to more specific terms (10):
COQ6, CYP11B1, CYP11B2, CYP27A1, CYP27B1, CYP4A11, CYP4A22, CYP4F12, CYP4F2, CYP4F8

GO term: oxidoreductase activity, acting on paired donors, with incorporation or reduction of molecular oxygen, reduced iron-sulfur protein as one donor, and incorporation of one atom of oxygen
Catalysis of an oxidation-reduction (redox) reaction in which hydrogen or electrons are transferred from reduced iron-sulfur protein and one other donor, and one atom of oxygen is incorporated into one donor.
Identifier: GO:0016713
Synonyms: oxidoreductase activity, acting on paired donors, with incorporation or reduction of molecular oxygen, reduced iron-sulphur protein as one donor, and incorporation of one atom of oxygen
Parent terms: is a monooxygenase activity; is a oxidoreductase activity, acting on paired donors, with incorporation or reduction of molecular oxygen
Child terms with annotated genes: calcidiol 1-monooxygenase activity (1); steroid 11-beta-monooxygenase activity (2); cholesterol monooxygenase (side-chain-cleaving) activity (1); alkane 1-monooxygenase activity (5); cholestanetetraol 26-dehydrogenase activity (1); corticosterone 18-monooxygenase activity (2); 4-hydroxy-3-all-trans-polyprenylbenzoate oxygenase activity (1); 2-methoxy-6-polyprenolphenol 4-hydroxylase activity (1)
